Compound: bromocriptine
Species: Homo sapiens
Database: DSigDB
Evidence: approved drug, PubChem bioassay activity

Targets (22):
- ADRA1D (adrenoceptor alpha 1D): IC50 0.03 uM
- ADRA2A (adrenoceptor alpha 2A): IC50 0.015 uM
- ADRA2B (adrenoceptor alpha 2B): IC50 0.035 uM
- ADRA2C (adrenoceptor alpha 2C): IC50 0.52 uM
- ADRB1 (adrenoceptor beta 1): IC50 2.4 uM
- AR (androgen receptor): Potency 21.3138 uM; Ratio Potency (uM) 22.1476 uM; AR Potency (uM) 25.1151 uM; Potency 26.6032 uM
- CYP3A4 (cytochrome P450 family 3 subfamily A member 4): IC50 2.0 uM
- DRD1 (dopamine receptor D1): IC50 2.889 uM; Potency 3.2643 uM
- DRD2 (dopamine receptor D2): IC50 0.00158 uM; Ki 0.01 uM
- DRD3 (dopamine receptor D3): IC50 0.000596 uM; Ki 0.087 uM
- ESR1 (estrogen receptor 1): Potency 9.5205 uM; Ratio Potency (uM) 17.5925 uM
- HTR1A (5-hydroxytryptamine receptor 1A): Ki 0.024 uM
- HTR1B (5-hydroxytryptamine receptor 1B)
- HTR1D (5-hydroxytryptamine receptor 1D)
- HTR2A (5-hydroxytryptamine receptor 2A): IC50 0.036 uM
- HTR2B (5-hydroxytryptamine receptor 2B): IC50 0.00832 uM
- HTR2C (5-hydroxytryptamine receptor 2C): IC50 0.532 uM
- HTR6 (5-hydroxytryptamine receptor 6): IC50 0.022 uM; Ki 0.05 uM
- NR3C1 (nuclear receptor subfamily 3 group C member 1)
- STK33 (serine/threonine kinase 33)
- TDP1 (tyrosyl-DNA phosphodiesterase 1): Potency 9.4411 uM; Potency 21.136 uM
- VDR (vitamin D receptor): Potency 28.1838 uM
